Pancreatic Endocrine Carcinoma
Homo sapiens, Harmonizome dataset DisGeNET Gene-Disease Associations

An islet cell tumor that has_material_basis_in epithelial cells. (Human Disease Ontology, DOID_1798)

Link: https://www.disgenet.org/browser/0/1/0/C1328479
Set type: disease
Association: gene-disease associations curated from genetic association studies
Measurement: genetic association by data aggregation from genome-wide association and other genetic association studies

Genes (29):
- CEACAM7 (CEA cell adhesion molecule 7)
- GRN (granulin precursor)
- TP53 (tumor protein p53)
- UQCRFS1 (ubiquinol-cytochrome c reductase, Rieske iron-sulfur polypeptide 1)
- SLC6A2 (solute carrier family 6 member 2)
- MUC16 (mucin 16, cell surface associated)
- CXCR4 (C-X-C motif chemokine receptor 4)
- TTR (transthyretin)
- TFE3 (transcription factor binding to IGHM enhancer 3)
- POMC (proopiomelanocortin)
- CHPT1 (choline phosphotransferase 1)
- EPHB1 (EPH receptor B1)
- PSG2 (pregnancy specific beta-1-glycoprotein 2)
- MYCN (MYCN proto-oncogene, bHLH transcription factor)
- CDKN1B (cyclin dependent kinase inhibitor 1B)
- CEACAM3 (CEA cell adhesion molecule 3)
- CEACAM5 (CEA cell adhesion molecule 5)
- RALBP1 (ralA binding protein 1)
- SEMA4D (semaphorin 4D)
- MEN1 (menin 1)
- DAXX (death domain associated protein)
- DHDDS (dehydrodolichyl diphosphate synthase subunit)
- ELK3 (ETS transcription factor ELK3)
- VEGFA (vascular endothelial growth factor A)
- CIB1 (calcium and integrin binding 1)
- ATRX (ATRX chromatin remodeler)
- TSC2 (TSC complex subunit 2)
- GNA12 (G protein subunit alpha 12)
- RIPK1 (receptor interacting serine/threonine kinase 1)
